GO term: UDP-N-acetylglucosamine diphosphorylase activity
Species: Macaca mulatta
Database: Gene Ontology annotations
Description: Catalysis of the reaction: N-acetyl-alpha-D-glucosamine 1-phosphate + UTP = diphosphate + UDP-N-acetyl-alpha-D-glucosamine.
Identifier: GO:0003977
Synonyms: UDP-N-acetylglucosamine pyrophosphorylase activity
Parent terms: is a uridylyltransferase activity
Aspect: molecular function
Evidence codes: IBA biological aspect of ancestor; IEA electronic annotation

Genes annotated directly (2):
- UAP1 (UDP-N-acetylglucosamine pyrophosphorylase 1): enables, IEA; IBA
- UAP1L1 (UDP-N-acetylglucosamine pyrophosphorylase 1 like 1): enables, IBA
